metanephric glomerular capillary formation
Gallus gallus, Gene Ontology annotations

The process that gives rise to a metanephric glomerular capillary. This process pertains to the initial formation of a structure from unspecified parts.

Identifier: GO:0072277
Parent terms: is a glomerular capillary formation; part of metanephric glomerulus vasculature morphogenesis
Aspect: biological process
Evidence codes: IEA electronic annotation; ISS sequence or structural similarity

Genes annotated directly (2):
- PDGFRB (platelet derived growth factor receptor beta): involved in, IEA
- TCF21 (transcription factor 21): involved in, ISS
